nuclear chromosome part
Homo sapiens, Harmonizome dataset GO Cellular Component Annotations 2015

Any constituent part of a nuclear chromosome, a chromosome found in the nucleus of a eukaryotic cell. (Gene Ontology, GO_0044454)

Link: http://amigo.geneontology.org/amigo/term/GO:0044454
Set type: cellular component

Genes (350):
DLX5, POLE2, ASXL1, INO80E, UCHL5, POLA2, RUNX3, BUB1, ASF1B, TNKS, ING3, RPA1, H2BC9, SMAD2, PLRG1, NCAPD3, TRRAP, MEI4, RARG, TFPT, WBP2, POLR3G, PRPF19, NR1H4, TINF2,
UBE2B, TEX12, BRD8, GATA3, DNMT3B, TOP1, KMT5B, H1-2, SETDB1, INO80, PAX6, INCENP, BLM, H2BC18, CNOT12, POLD1, NUFIP1, AURKB, TERT, THRB, H1-5, PLCB1, ATRX, H1-1, SYCE1L,
MLH1, ERCC5, H2BW2, RAD9A, NFATC1, PHOX2A, CREBBP, CITED2, SYCE2, H2BC11, PIF1, CEBPB, SMAD3, SIRT2, IRF4, XPA, H2BC12, POU4F1, POLR3GL, SETD3, MCRS1, SINHCAF, CCNB1, YY1, JUNB,
JUND, SYCE1, SUV39H2, HNRNPC, MCM2, ENC1, SIN3B, MMS22L, SUZ12, MLH3, HDAC1, TEN1, TBP, H2BC17, HAND2, RPA3, SGO1, LIG3, SUDS3, ORC5, BAZ1B, EP400, MACROH2A2, HSPA2, ORC2,
LRWD1, AURKC, ORC3, UBE2A, NDC80, MEF2A, ORC6, RNF212, ACTR5, ALKBH1, FER, SYCP2, RCC1, TAL1, TCP1, KLF4, SNAI2, CCAR2, KLHDC3, MUC1, POLE, ZNHIT1, MSH4, NSMF, POLD3,
HNRNPK, POLR3D, INO80C, RXRA, UBE2U, SMARCA2, HEY2, SOX18, SIRT7, FOXC1, DNMT3A, H2BC5, TIPIN, SMC1B, H2AZ1, ASXL2, ANP32E, NASP, TCF12, EHMT2, KMT5C, POGZ, H3-5, ERCC4, NPM2,
CHAF1B, SMARCC2, H2BC26, CALCOCO1, IRF1, RBBP4, RPA2, SYCE3, SIN3A, H2BC1, PURB, H2AB1, CCNB1IP1, SMARCB1, DBF4B, MIXL1, TRIM28, ZNF385A, SIRT6, RUVBL2, SYCP1, NCOR1, TERF2IP, TP53, KASH5,
SMC3, UBE2I, BRD4, CBX1, TONSL, RAD50, POLA1, RFX3, RAD51, H2BC13, SWI5, SLX4, H2BC15, CREB1, H1-7, MCM3, MPHOSPH8, CDC5L, NBN, CBX3, PCNA, STAT1, MORF4L1, SATB1, JUN,
H2BC21, TERF2, ACTL6A, TRNP1, ACTR8, CENPE, CDC45, MBD3, SMARCAD1, EZH2, CSNK2A1, P3H4, ZFP57, SCRT2, FOXH1, H2AC25, H2BC3, H2BC14, TERF1, HDAC2, TBXT, BRMS1L, MSH6, ASF1A, CBX7,
H1-4, IPO4, PHC1, HIRA, RAD21L1, POLE3, NR1H3, RARA, H3-4, HUS1B, INO80B, STAG3, DFFB, BCAS2, TOP1MT, PCGF2, NCOA1, EED, CECR2, TP63, AURKA, DPF2, ORC4, DDX11, TTC21B,
NR1D1, SS18L1, RAD1, GATA4, RPA4, GATAD2B, ERCC1, KDM1A, RBMX, SFR1, RUVBL1, REC8, ORC1, EME1, CBX8, ACTB, ING2, APTX, REPIN1, CHAF1A, RUNX2, NACC2, NFRKB, CHRAC1, CENPA,
UHRF1, PUS1, CTC1, KDM2A, KDM4C, RNF2, PHF12, PHOX2B, PLK1, FKBP6, SUN2, HAT1, SMARCA4, TIMELESS, DFFA, LDB1, RAD21, SMARCA5, MYOD1, H1-3, TCF7L2, TEX11, SMARCE1, POLE4, CENPC,
WAPL, FOXD3, CBX5, CDCA5, TCF3, SPI1, XRCC5, SIRT1, STN1, TNKS2, AR, USP3, H2AX, CTNNB1, ARID1A, MACROH2A1, H1-0, XRCC6, KAT5, TARDBP, SMAD4, ESCO2, MBD2, RAD9B, MSH5,
RING1, H2BW1, SMARCAL1, HUS1, SMARCD2, ZMIZ2, BRMS1, MTA2, CHD4, ACD, BUB1B, SRF, STAT6, PURA, UHRF2, KLF1, ZSCAN4, PRDX1, HELB, ZRANB3, SMARCD3, POT1, GABPA, TRIM24, SMARCC1
